hek293
Homo sapiens, Harmonizome dataset GeneRIF Biological Term Annotations

Set type: biological term
Association: gene-biological term associations from literature-supported statements describing functions of genes
Measurement: association by literature curation

Genes (250):
CDKN1A, IL6ST, PTGER3, PPP1CA, E2F1, RGS19, HTR3B, MAPK1, KCNK2, MIR195, PANX1, ITGA2B, BACE1, KL, PSEN2, CLCNKA, CCR5, SSTR2, ADGRE5, PRDM9, PHF1, OPN4, FOXA1, MAPK8, PLA2G4A,
ADRB2, POLK, RTN4, KIF5B, CASR, ACE, SLC6A11, CDK5R1, HMOX2, TRPC1, CDK2, PLK1, ABCG1, ITGB1, CSNK2A1, JUN, PDE4D, IREB2, PPP3R1, APP, PTGIR, NOS2, MTHFD1L, IPMK, PRKCA,
IL15, EDNRB, RACK1, POLH, SP1, OSBPL9, TRPV6, NR3C1, SLC5A7, NPAS3, MIR221, ORAI3, SLC26A9, PPP1CC, PDGFRB, EPOR, SIAH2, KCNQ1, P2RX7, DRD2, SLC44A2, PROM1, HIF1A, CDH1, CIAO2B,
SLC4A1, HSPA5, GNAS, ORAI1, CLCN1, TLR2, AGTRAP, PITX2, MAPK3, PSEN1, MAP3K8, KCNA5, KCNQ2, CHRNA4, EZR, AHI1, SCN8A, FAP, ARFGEF1, PPP1R9B, SNCA, ITPK1, UCP1, WNK4, GNRHR,
CHRNA7, DPP4, CDKL3, MC3R, CACNA1G, SLC7A5, RASD1, PAX4, APLP2, RAMP3, PTH1R, PTP4A3, R3HCC1, LIF, TRPC4, KCNJ2, ORAI2, MIR122, IGF1R, GABRD, ADIPOR2, HTT, NFKB1, KDR, STIM1,
FGF23, KIF21A, TLR7, H3-4, IL15RA, TACR1, PLA2G10, CACNA1H, HTR2C, CAMK2D, MICU2, BDKRB2, GPR68, TLR6, TLR8, SP3, TP53, SLC6A4, CTCF, TLR4, CXCL12, MAPK15, SLC5A1, REV1, LYPLA1,
TRPC3, CSTB, PIGB, PTPN1, TNNI3, TNFAIP3, TNFRSF11A, CALCRL, UGDH, MYC, GNAI3, WNK3, HRH1, POU2F3, GUCA1A, TRPM8, LACRT, SLC19A3, ARB2A, MIR21, ITGAX, MIR153-2, PSMD14, BDKRB1, PPP1CB,
IL1B, RHOB, CLCNKB, HSPG2, PKD1, RPLP2, TLR9, FSHR, AKT1, KCNMA1, ITGB3, PIM1, TRPC5, KCNJ10, SLC22A3, ADAM17, YWHAZ, LMNA, APLNR, KCNE1, MIR197, EDEM1, PMVK, PCSK4, CTNNB1,
CA2, SH3KBP1, HSP90AA1, SLC12A3, COX15, ZKSCAN4, NEDD4L, SLC6A2, RBCK1, HNF1A, MIR153-1, RAMP1, MTNR1A, WNT5A, UNC5C, YAP1, SRD5A1, RIC3, HTR7, SLC25A20, GNAQ, PIM2, CPSF6, KCNMB1, NPHP1,
SLC23A2, ADAM9, CYTH2, SLC4A4, ADIPOR1, VWF, SIAH1, SLC19A2, SCN5A, PLA2G2A, THOP1, CLDN16, FABP7, MICU1, CRHR1, SUMO4, HCN1, SGK1, ACKR2, KCNH2, DRD4, WNT3A, HTR3A, MAGI1, GPER1
